Disease: acute monocytic leukemia
Species: Xenopus laevis
Database: Alliance of Genome Resources disease annotations
Description: A monocytic leukemia where the majority of monocytic cells are promonocytes.
Identifier: DOID:8864
Synonyms: acute monoblastic leukemia; acute monoblastic leukemia and acute monocytic leukemia; acute monoblastic leukemias; acute monocytic leukaemia; acute monocytic leukaemia without mention of remission; acute monocytic leukemia, FAB M5
Parent terms: is a monocytic leukemia; is a acute myeloid leukemia
Evidence codes: IEA electronic annotation

Associated genes (2):
- mllt10.L (MLLT10, histone lysine methyltransferase DOT1L cofactor L homeolog): implicated via orthology, IEA based on MLLT10 (Hsa)
- mllt10.S (MLLT10, histone lysine methyltransferase DOT1L cofactor S homeolog): implicated via orthology, IEA based on MLLT10 (Hsa)
